Organism: Rattus norvegicus
Source: miEAA, GO Annotations indirect mature

microRNAs (2):
- rno-miR-141-3p
- rno-miR-27a-5p

microRNA set: cold-induced thermogenesis (GO:0106106)
